Organism: Rattus norvegicus
Source: miEAA, miRWalk Organs mature

microRNAs (1):
rno-miR-181a-5p

microRNA set: Nucleus Accumbens
